# response to glucose (GO:0009749)

Organism: Homo sapiens
Source: miEAA, GO Annotations mature

microRNAs (1):
hsa-miR-221-3p
